Organism: Homo sapiens
Source: TFLink, small- and large-scale evidence (part 2 of 2)

Targets, continued:
MYO9B, MYOM2, MYSM1, MZF1, MZT2B, NAA15, NAA20, NAA38, NAA80, NABP1, NACA, NACC1, NAE1, NAGK, NAGPA, NANP, NANS, NAPEPLD, NARF, NARS1, NARS2, NAT10, NAT9, NAV2, NAXD,
NAXE, NBAS, NBL1, NBN, NBPF12, NCALD, NCAPH, NCAPH2, NCBP2, NCBP2AS2, NCBP3, NCDN, NCEH1, NCK1, NCLN, NCOA4, NCOA5, NCOA7, NCOR1, NCOR2, NDC1, NDC80, NDFIP1, NDNF, NDOR1,
NDRG1, NDUFA11, NDUFA12, NDUFA13, NDUFA2, NDUFA3, NDUFA5, NDUFA6, NDUFA7, NDUFA9, NDUFAB1, NDUFAF1, NDUFAF3, NDUFAF5, NDUFAF6, NDUFAF7, NDUFB1, NDUFB10, NDUFB3, NDUFB5, NDUFB6, NDUFB7, NDUFB8, NDUFB9, NDUFC1,
NDUFC2, NDUFC2-KCTD14, NDUFS2, NDUFS3, NDUFS4, NDUFS6, NDUFS7, NDUFV3, NEBL, NECAP1, NECAP2, NECTIN2, NEDD8, NEDD8-MDP1, NEK1, NEK2, NEK4, NELFA, NELFE, NEMF, NES, NET1, NEU1, NEURL2, NEURL4,
NFE2L1, NFE2L2, NFIA, NFKB1, NFKB2, NFKBIB, NFKBIL1, NFU1, NFX1, NFXL1, NFYB, NFYC, NGDN, NGLY1, NGRN, NHEJ1, NHERF1, NHLRC2, NHLRC3, NIBAN2, NICN1, NID2, NIF3L1, NIP7, NIPAL3,
NIT1, NKAP, NKAPD1, NKIRAS1, NKIRAS2, NKTR, NLE1, NLGN2, NLRX1, NMD3, NME1, NME2, NME7, NMNAT1, NMNAT3, NMRAL1, NMRK1, NMT1, NMT2, NOB1, NOC2L, NOC3L, NOC4L, NOCT, NOL10,
NOL11, NOL12, NOL7, NOL8, NOL9, NOLC1, NONO, NOP10, NOP14, NOP16, NOP2, NOP53, NOP58, NOP9, NOS3, NOSIP, NOTCH1, NOX4, NOX5, NOXO1, NPAT, NPDC1, NPHP1, NPLOC4, NPM1,
NPRL2, NPW, NQO1, NQO2, NR1H2, NR1H3, NR2C2, NR2F1, NR3C2, NR4A1, NR4A2, NRAS, NRBF2, NRDC, NRDE2, NREP, NRSN2, NSA2, NSD3, NSG2, NSL1, NSMCE1, NSMCE2, NSRP1, NSUN4,
NSUN5, NSUN6, NTAN1, NTAQ1, NTHL1, NTMT1, NUBP1, NUBPL, NUCLEOLIN, NUDCD1, NUDCD2, NUDCD3, NUDT16, NUDT16L1, NUDT19, NUDT6, NUDT9, NUF2, NUFIP1, NUFIP2, NUMB, NUP107, NUP133, NUP153, NUP155,
NUP160, NUP205, NUP214, NUP37, NUP42, NUP43, NUP54, NUP58, NUP62, NUP85, NUP88, NUS1, NUSAP1, NUTF2, NUTM1, NXF1, NXN, OASL, OAT, OAZ1, OAZ3, OBI1, OBSCN-AS1, OCIAD1, OCIAD2,
ODAD1, ODAD3, ODAD4, ODR4, OGA, OGDH, OGFOD2, OGT, OIP5, OLFM1, OMA1, OPA1, OR51B5, OR5K1, ORC1, ORC2, ORC5, ORMDL2, ORMDL3, OSBP2, OSBPL10, OSBPL5, OSBPL7, OSBPL8, OSCAR,
OSER1, OSGEP, OSGEPL1, OSGIN1, OSR2, OSTC, OSTF1, OTUB1, OTUD4, OTUD6B, OTUD7B, OTULIN, OVCA2, OVOL1, OXCT1, OXLD1, OXNAD1, OXR1, OXSM, OXTR, P2RX5, P2RX6, P2RY1, P3H4, P4HA1,
P4HB, P4HTM, PA2G4, PAAF1, PAAT, PABIR1, PABPC1, PABPC4, PACC1, PACRGL, PACSIN2, PADI1, PAF1, PAFAH1B2, PAFAH1B3, PAFAH2, PAGR1, PAIP2, PAK1IP1, PALB2, PALD1, PALM, PALS2, PAM, PANK2,
PAPOLA, PAPSS1, PARG, PARK7, PARL, PARN, PARP2, PARP3, PARP6, PARPBP, PASK, PATJ, PATL2, PATZ1, PAX8, PAXBP1, PBK, PBRM1, PBX1, PBX2, PCBP2, PCBP4, PCCA, PCDH1, PCDHAC2,
PCED1A, PCF11, PCGF1, PCID2, PCIF1, PCK2, PCLAF, PCM1, PCMTD1, PCNA, PCNP, PCNX4, PCSK5, PCSK6, PCTP, PCYT1A, PDAP1, PDCD10, PDCD11, PDCD6, PDCD6IP, PDCD7, PDCL, PDE11A, PDE12,
PDE6D, PDE8A, PDF, PDGFRA, PDHX, PDIA5, PDK2, PDLIM7, PDP1, PDPK1, PDRG1, PDSS2, PDZD7, PDZD8, PDZD9, PEAK1, PECR, PEF1, PELI1, PELO, PEMT, PEPD, PES1, PET100, PET117,
PEX1, PEX12, PEX13, PEX14, PEX19, PEX3, PEX7, PFAS, PFDN2, PFDN5, PFDN6, PFKFB2, PFKFB3, PFKFB4, PFKM, PGBD2, PGBD4, PGGT1B, PGS1, PHACTR4, PHB1, PHB2, PHC2, PHC3, PHF1,
PHF12, PHF13, PHF14, PHF20, PHF3, PHF5A, PHLDA1, PHLDA2, PHLDB2, PHLPP1, PHOSPHO1, PHTF2, PIBF1, PIDD1, PIERCE2, PIGB, PIGBOS1, PIGC, PIGG, PIGK, PIGL, PIGO, PIGT, PIGX, PIH1D2,
PIK3R3, PIKFYVE, PINX1, PIP4P2, PIP5KL1, PIPOX, PITHD1, PITPNA, PITPNM1, PITRM1, PIWIL4, PJVK, PKD1L2, PKIB, PKM, PKN2, PKN3, PKNOX1, PKP3, PLA2G6, PLAC8, PLAG1, PLAUR, PLBD2, PLCB4,
PLCD3, PLCG1, PLCH1, PLD6, PLEC, PLEKHA8, PLEKHB1, PLEKHG2, PLEKHG5, PLEKHH1, PLEKHJ1, PLEKHM3, PLEKHN1, PLK2, PLK3, PLK4, PLP2, PLPP3, PLPP6, PLS1, PLSCR4, PLXDC1, PLXNB2, PMAIP1, PMEL,
PMM1, PMM2, PMPCA, PMPCB, PMS2, PNISR, PNKD, PNN, PNO1, PNP, PNPLA4, PNPLA6, PNPLA8, PNPO, PNPT1, PNRC1, PNRC2, POC1A, POC1B, POC1B-GALNT4, POC5, POFUT3, POGK, POGLUT1, POLA1,
POLB, POLD1, POLD3, POLD4, POLDIP2, POLDIP3, POLE3, POLG, POLG2, POLH, POLI, POLK, POLL, POLM, POLR1A, POLR1B, POLR1C, POLR1E, POLR1F, POLR1G, POLR1H, POLR2A, POLR2B, POLR2C, POLR2E,
POLR2H, POLR2I, POLR2J3, POLR2K, POLR2M, POLR3B, POLR3C, POLR3D, POLR3E, POLR3F, POM121, POMGNT1, POMP, POP4, POP7, POR, POU2F3, POU6F2, PPA1, PPA2, PPARD, PPCDC, PPEF1, PPFIBP1, PPHLN1,
PPIA, PPIB, PPID, PPIG, PPIH, PPIL3, PPIP5K2, PPM1A, PPM1B, PPM1D, PPM1G, PPM1H, PPM1J, PPM1L, PPP1CB, PPP1R10, PPP1R11, PPP1R12B, PPP1R12C, PPP1R13L, PPP1R14B, PPP1R15A, PPP1R15B, PPP1R16A, PPP1R2,
PPP1R21, PPP1R35, PPP1R37, PPP1R3D, PPP1R7, PPP1R8, PPP1R9B, PPP2CB, PPP2R1A, PPP2R1B, PPP2R2A, PPP2R3A, PPP2R3C, PPP2R5B, PPP2R5D, PPP2R5E, PPP3CA, PPP3CB, PPP4C, PPP4R3A, PPP4R3B, PPP5D1P, PPP6C, PPP6R1, PPP6R3,
PPRC1, PPT2, PPWD1, PRAF2, PRAME, PRCC, PRDX1, PRDX2, PRDX3, PREPL, PREX1, PRH1, PRICKLE3, PRICKLE4, PRKAA1, PRKACA, PRKAG1, PRKAR1A, PRKCE, PRKCH, PRKCI, PRKCSH, PRKDC, PRKRA, PRKRIP1,
PRMT1, PRMT3, PRMT5, PRMT7, PRMT9, PROM2, PRORP, PROSER1, PRPF18, PRPF31, PRPF38A, PRPF38B, PRPF39, PRPF4, PRPF40A, PRPF6, PRPF8, PRPH, PRPSAP2, PRR13, PRR14L, PRR3, PRR4, PRRC2A, PRRG2,
PRRT1, PRSS22, PRSS27, PRSS48, PRSS51, PRUNE1, PSAP, PSCA, PSMA1, PSMA2, PSMA4, PSMA5, PSMB1, PSMB3, PSMB4, PSMB5, PSMB6, PSMB7, PSMC1, PSMC2, PSMC3IP, PSMC4, PSMC5, PSMD1, PSMD11,
PSMD12, PSMD14, PSMD3, PSMD5, PSMD6, PSMD8, PSMD9, PSME3, PSMF1, PSMG1, PSMG3, PSORS1C1, PSPH, PSRC1, PSTK, PSTPIP2, PTCD1, PTCD2, PTCD3, PTDSS1, PTDSS2, PTEN, PTGER4, PTGES3, PTGR2,
PTMA, PTMS, PTP4A1, PTP4A2, PTPA, PTPN1, PTPN12, PTPN23, PTPRA, PTPRG, PTPRM, PTRH2, PTRHD1, PTTG1, PUF60, PUM1, PUM2, PUM3, PURB, PUS1, PUS10, PUS7L, PVR, PVRIG, PWP1,
PWWP3A, PXT1, PYCR1, PYCR2, PYROXD2, PYURF, QARS1, QPCTL, QRICH1, QRSL1, QSOX1, QTRT1, QTRT2, R3HCC1, R3HDM2, RAB10, RAB11A, RAB11B, RAB11FIP1, RAB11FIP2, RAB11FIP4, RAB11FIP5, RAB18, RAB1B, RAB21,
RAB22A, RAB25, RAB26, RAB27A, RAB2A, RAB2B, RAB30, RAB35, RAB37, RAB3D, RAB3GAP1, RAB3IL1, RAB5B, RAB5IF, RAB7A, RAB8A, RABEPK, RABGAP1, RABGGTA, RABGGTB, RAC1, RACK1, RAD1, RAD17, RAD21,
RAD23B, RAD50, RAD52, RAD54L, RAD9A, RAD9B, RAE1, RAF1, RAG1, RALA, RANBP1, RANBP10, RANBP2, RANBP6, RAPGEF3, RAPGEF6, RARS1, RASAL1, RASGEF1A, RASGRP3, RB1CC1, RBBP4, RBBP5, RBBP6, RBBP8,
RBBP8NL, RBBP9, RBFOX2, RBIS, RBKS, RBL1, RBM12, RBM12B, RBM14, RBM17, RBM18, RBM19, RBM25, RBM26, RBM28, RBM34, RBM39, RBM4, RBM42, RBM43, RBM45, RBM48, RBM4B, RBM5, RBM8A,
RBMX, RBPJ, RBPMS, RBSN, RC3H1, RCC1, RCC1L, RCE1, RCHY1, RCN2, RCOR3, RDH10, RDH11, RDH13, RDH14, RECQL5, RELA, REPIN1, REPS1, RER1, RERE, RESF1, RETSAT, REV3L, REXO4,
REXO5, RFC1, RFC2, RFC3, RFC4, RFFL, RFPL2, RFT1, RFX1, RFX3, RFXANK, RGL2, RGMB, RGS16, RGS2, RGS5, RHBDD3, RHEB, RHOA, RHOB, RHOBTB3, RHOF, RHOT1, RIC1, RICTOR,
RIF1, RILP, RIMOC1, RIN1, RINT1, RIOK1, RIOK2, RIOX1, RLIG1, RMDN1, RMI1, RMND1, RNASE11, RNASE4, RNASEH1, RNASEH2C, RND1, RND2, RND3, RNF115, RNF121, RNF123, RNF13, RNF135, RNF138,
RNF139, RNF146, RNF149, RNF185, RNF187, RNF19A, RNF19B, RNF207, RNF216, RNF220, RNF223, RNF224, RNF24, RNF25, RNF32, RNF34, RNF43, RNF6, RNFT1, RNFT2, RNMT, RNPEP, RNPEPL1, RNPS1, RO60,
ROBO3, ROCK2, ROGDI, ROR1, RPAIN, RPAP1, RPAP2, RPEL1, RPF1, RPF2, RPGR, RPGRIP1L, RPL10, RPL10A, RPL11, RPL12, RPL13, RPL13A, RPL15, RPL17, RPL17-C18orf32, RPL18, RPL18A, RPL19, RPL21,
RPL22, RPL22L1, RPL23, RPL23A, RPL24, RPL26, RPL26L1, RPL27, RPL27A, RPL28, RPL29, RPL3, RPL30, RPL31, RPL32, RPL34, RPL35, RPL35A, RPL36, RPL36A, RPL36A-HNRNPH2, RPL36AL, RPL37, RPL37A, RPL38,
RPL39, RPL4, RPL41, RPL5, RPL6, RPL7, RPL7A, RPL7L1, RPL8, RPL9, RPLP0, RPLP1, RPLP2, RPN2, RPP14, RPP21, RPP40, RPRD1A, RPRD1B, RPRD2, RPS10, RPS10-NUDT3, RPS12, RPS13, RPS14,
RPS15, RPS15A, RPS16, RPS17, RPS18, RPS19, RPS2, RPS20, RPS21, RPS23, RPS24, RPS25, RPS26, RPS27, RPS27A, RPS27L, RPS28, RPS29, RPS3, RPS3A, RPS4X, RPS5, RPS6, RPS6KA1, RPS6KB1,
RPS6KB2, RPS7, RPS8, RPS9, RPSA, RPTOR, RRAGA, RRAS, RRBP1, RREB1, RRM1, RRM2, RRN3, RRP15, RRP8, RRP9, RSBN1, RSF1, RSL1D1, RSL24D1, RSRC1, RSRP1, RTCA, RTEL1, RTEL1-TNFRSF6B,
RTL10, RTN3, RTN4, RTN4IP1, RTN4RL2, RTTN, RUFY1, RUFY4, RUNX1, RUSF1, RUVBL1, RUVBL2, RWDD1, RXFP4, S100A1, S100A10, S100A11, S100A13, S100A14, S100A16, S100A2, S100A4, S100A6, S100PBP, SAAL1,
SACM1L, SAE1, SAFB, SAFB2, SAMD14, SAMD4B, SAMM50, SAP18, SAP30BP, SAR1A, SAR1B, SARNP, SART3, SAT1, SATB2, SAV1, SBDS, SBK1, SBNO1, SC5D, SCAF1, SCAF11, SCAMP1, SCAMP3, SCAP,
SCARB1, SCD, SCFD1, SCLT1, SCN1A, SCNM1, SCP2, SCRIB, SCRN2, SCYL3, SDAD1, SDC4, SDCBP, SDE2, SDF2, SDF4, SDHA, SDHAF2, SDHAF3, SDHAF4, SDHB, SDHC, SDHD, SDK2, SDR42E1,
SDSL, SEC11A, SEC14L1, SEC14L4, SEC22B, SEC22C, SEC23B, SEC23IP, SEC24A, SEC24C, SEC31A, SEC61B, SEC61G, SEC62, SEC63, SECISBP2, SECISBP2L, SEH1L, SEL1L, SEL1L3, SELENOF, SELENOH, SELENOM, SELENOW, SEM1,
SEMA3A, SEMA3B, SEMA3G, SEMA4B, SEMA4C, SEMA6A, SENP1, SENP2, SEPSECS, SEPTIN1, SEPTIN10, SEPTIN2, SEPTIN7, SEPTIN8, SEPTIN9, SERAC1, SERBP1, SERF2, SERINC1, SERINC3, SERINC4, SERP1, SERPINB9, SERPINC1, SERPINE1,
SERPINI1, SERTAD1, SERTAD2, SERTAD3, SESN2, SET, SETD2, SETD3, SETD5, SETDB1, SETDB2, SETX, SF3A2, SF3A3, SF3B2, SF3B3, SF3B4, SF3B5, SF3B6, SFN, SFPQ, SFR1, SFSWAP, SFT2D1, SFT2D3,
SFXN5, SGCB, SGF29, SGK1, SGO2, SGSM1, SGSM2, SH2B1, SH2D4A, SH2D5, SH2D6, SH3BGR, SH3BGRL3, SH3BP4, SH3GL1, SH3GLB1, SH3PXD2B, SHARPIN, SHB, SHCBP1, SHD, SHF, SHISA5, SHLD1, SHLD2,
SHOC1, SHOC2, SIAH1, SIAH2, SIDT2, SIK2, SIKE1, SIL1, SINHCAF, SIPA1L3, SIRT1, SIRT2, SIX5, SKA1, SKIC2, SKIL, SKP1, SKP2, SLC10A3, SLC12A2, SLC12A9, SLC15A4, SLC16A1, SLC16A13, SLC16A6,
SLC17A5, SLC1A3, SLC1A5, SLC20A2, SLC22A5, SLC22A8, SLC24A1, SLC25A12, SLC25A16, SLC25A19, SLC25A23, SLC25A25, SLC25A26, SLC25A28, SLC25A3, SLC25A32, SLC25A33, SLC25A37, SLC25A38, SLC25A42, SLC25A5, SLC25A51, SLC27A4, SLC27A5, SLC2A1,
SLC2A9, SLC30A5, SLC30A6, SLC33A1, SLC33A2, SLC35A1, SLC35A2, SLC35A3, SLC35A4, SLC35B1, SLC35B4, SLC35D1, SLC35E1, SLC36A4, SLC38A1, SLC38A10, SLC38A12, SLC38A2, SLC38A6, SLC38A7, SLC39A10, SLC39A11, SLC39A13, SLC39A3, SLC39A4,
SLC39A6, SLC39A7, SLC39A9, SLC3A2, SLC44A1, SLC4A1AP, SLC5A3, SLC60A1, SLC60A2, SLC67A2, SLC7A6OS, SLC7A7, SLC9A1, SLC9A5, SLCO4A1, SLF1, SLFN5, SLIRP, SLIRP-OT1, SLK, SLMAP, SLTM, SLU7, SLX4IP, SLX9,
SMAD4, SMAD7, SMAP1, SMARCAD1, SMARCAL1, SMARCC1, SMARCC2, SMARCD1, SMARCD2, SMC3, SMC6, SMCO4, SMCR8, SMG5, SMG7, SMG8, SMG9, SMIM12, SMIM13, SMIM15, SMIM26, SMNDC1, SMPD4, SMURF2, SMYD3,
SNAI1, SNAP23, SNAP47, SNAPC1, SNAPC5, SND1, SNF8, SNIP1, SNRNP27, SNRNP35, SNRNP40, SNRNP70, SNRPA1, SNRPB, SNRPB2, SNRPC, SNRPD1, SNRPD2, SNRPD3, SNRPG, SNU13, SNW1, SNX1, SNX11, SNX13,
SNX14, SNX15, SNX16, SNX17, SNX27, SNX29, SNX30, SNX5, SOCS2, SOCS3, SOCS7, SOD1, SOD2, SON, SORBS3, SOS1, SOWAHC, SOX13, SOX6, SOX7, SOX9, SP1, SP100, SP110, SP140L,
SP2, SP3, SP6, SP7, SPAG7, SPAG9, SPATA12, SPATA17, SPC24, SPC25, SPCS2, SPCS3, SPDL1, SPECC1, SPEF2, SPG21, SPG7, SPHK2, SPIN3, SPINT2, SPIRE2, SPNS1, SPNS2, SPOCD1, SPOP,
SPPL3, SPRED1, SPRING, SPRTN, SPRY1, SPRY4, SPRYD4, SPRYD7, SPTAN1, SPTLC1, SPTLC2, SPTSSB, SPTY2D1, SQSTM1, SRA1, SRBD1, SRCAP, SREBF1, SREK1IP1, SRFBP1, SRGAP1, SRGAP3, SRM, SRP68, SRP72,
SRP9, SRPK1, SRPRA, SRPRB, SRRD, SRRM1, SRRM5, SRRT, SRSF1, SRSF10, SRSF11, SRSF2, SRSF3, SRSF5, SRSF6, SRSF7, SS18, SSB, SSBP1, SSBP2, SSNA1, SSR3, SSRP1, SSU72, SSX2IP,
ST13, ST20, ST3GAL1, ST3GAL2, ST3GAL3, ST3GAL4, ST7L, STAG1, STAG2, STAG3, STAM2, STAMBP, STARD10, STARD3NL, STARD4, STARD6, STAT1, STAT2, STAT3, STAT6, STC2, STEAP1B, STIM1, STIP1, STK16,
STK17A, STK17B, STK36, STK38L, STK40, STMN1, STMN3, STMP1, STN1, STOM, STPG1, STPG2, STRA6, STRADA, STRADB, STRIP2, STRN, STUM, STX16, STX16-NPEPL1, STX18, STX1A, STX6, STX8, STXBP2,
STXBP4, STYK1, STYX, STYXL1, SUB1, SUCLA2, SUCLG1, SUCLG2, SUDS3, SUFU, SUGCT, SUGT1, SULF2, SULT2B1, SUMF1, SUMF2, SUMO1, SUMO2, SUPT16H, SUPT4H1, SUPT5H, SUPT6H, SUPT7L, SUPV3L1, SUZ12,
SV2B, SVIL, SVIP, SYBU, SYCE2, SYF2, SYMPK, SYN3, SYNCRIP, SYNE2, SYNGAP1, SYNPO2, SYS1, SYS1-DBNDD2, SYT7, SYTL1, SYVN1, SZRD1, SZT2, TACC2, TACC3, TACO1, TAF10, TAF11, TAF12,
TAF13, TAF15, TAF1B, TAF1C, TAF1D, TAF2, TAF3, TAF4, TAF5, TAF6, TAF8, TAF9, TAFA2, TAGLN2, TAMM41, TANGO6, TANK, TAOK1, TAOK2, TAOK3, TAP2, TARBP2, TARDBP, TARS1, TARS2,
TAS1R1, TAS2R14, TATDN1, TATDN3, TAX1BP1, TBC1D12, TBC1D13, TBC1D15, TBC1D19, TBC1D20, TBC1D22A, TBC1D22B, TBC1D23, TBC1D2B, TBC1D30, TBC1D32, TBC1D7, TBC1D8B, TBC1D9, TBCB, TBCC, TBCD, TBCEL, TBCK, TBL1X,
TBL3, TBP, TBPL1, TBX3, TCAP, TCEA1, TCEANC2, TCF12, TCF25, TCF3, TCF7L2, TCFL5, TCHP, TCP1, TCTA, TDG, TDP2, TDRD10, TDRD7, TECR, TEFM, TEN1, TENT5A, TENT5B, TEP1,
TERF1, TERF2, TERF2IP, TET2, TEX10, TEX15, TEX2, TEX48, TEX9, TFAM, TFAP2A, TFAP2E, TFB2M, TFDP1, TFE3, TFEB, TFIP11, TFPT, TFRC, TGDS, TGFB1, TGFB1I1, TGFBR3, TGIF1, TGOLN2,
TGS1, THADA, THAP1, THAP10, THAP2, THAP4, THAP5, THAP6, THAP7, THAP9, THBS4, THEM4, THEM6, THOC1, THOC2, THOC5, THOC6, THRAP3, THRB, THSD4, THTPA, THUMPD1, THUMPD3, TIA1, TIAL1,
TICAM2, TIGAR, TIGD1, TIGD6, TIGIT, TIMM10, TIMM13, TIMM17A, TIMM21, TIMM22, TIMM23, TIMM23B, TIMM29, TIMM44, TIMM8B, TIMM9, TINF2, TJAP1, TJP1, TJP2, TJP3, TK2, TKFC, TLCD1, TLCD3B,
TLCD4, TLCD4-RWDD3, TLDC2, TLE2, TLE3, TLK2, TLL2, TLN1, TLR3, TM2D1, TM7SF2, TM9SF1, TM9SF2, TM9SF4, TMA16, TMA7, TMBIM6, TMC1, TMC4, TMC8, TMCC1, TMCO1, TMED2, TMED7, TMED9,
TMEM101, TMEM105, TMEM106C, TMEM108, TMEM11, TMEM115, TMEM116, TMEM120B, TMEM126A, TMEM126B, TMEM127, TMEM128, TMEM129, TMEM132A, TMEM134, TMEM138, TMEM14A, TMEM14B, TMEM161A, TMEM161B, TMEM165, TMEM167A, TMEM167B, TMEM168, TMEM169,
TMEM170A, TMEM179B, TMEM18, TMEM182, TMEM183A, TMEM184A, TMEM186, TMEM203, TMEM205, TMEM208, TMEM209, TMEM214, TMEM216, TMEM217, TMEM222, TMEM223, TMEM230, TMEM242, TMEM245, TMEM248, TMEM256, TMEM256-PLSCR3, TMEM258, TMEM259, TMEM267,
TMEM37, TMEM39A, TMEM40, TMEM41A, TMEM43, TMEM44, TMEM50B, TMEM59, TMEM60, TMEM68, TMEM69, TMEM70, TMEM79, TMEM87A, TMEM91, TMEM94, TMEM9B, TMPO, TMSB10, TMSB4X, TMT1B, TMTC2, TMTC3, TMX1, TMX4,
TNFAIP1, TNFAIP8, TNFRSF10A, TNFRSF10B, TNFRSF10C, TNFRSF10D, TNFRSF19, TNFRSF21, TNFRSF6B, TNK2, TNNT2, TNPO1, TNPO3, TNRC18, TNRC6B, TNRC6C, TNS2, TNS4, TOB1, TOB2, TOE1, TOLLIP, TOM1L1, TOMM22, TOMM34,
TOMM40, TOMM5, TOMM6, TOMM7, TOP3A, TOP3B, TOR1A, TOR1AIP1, TOR1AIP2, TOR4A, TOX4, TP53, TPD52L2, TPGS1, TPH2, TPI1, TPK1, TPM1, TPM2, TPM3, TPM4, TPP2, TPR, TPRA1, TPRKB,
TPT1, TRA2A, TRA2B, TRABD, TRABD2A, TRAF4, TRAF6, TRAF7, TRAJ43, TRAJ44, TRAK2, TRAM1, TRAPPC2, TRAPPC2B, TRAPPC2L, TRAPPC3, TRAPPC4, TRAPPC6B, TRAPPC8, TRAPPC9, TRAV3, TRAV8-3, TRBV13, TRDMT1, TREX1,
TRGV1, TRIAP1, TRIB1, TRIB3, TRIM15, TRIM2, TRIM33, TRIM36, TRIM4, TRIM41, TRIM46, TRIM47, TRIM5, TRIM52, TRIM56, TRIM65, TRIML2, TRIP11, TRIP12, TRIP4, TRIP6, TRIT1, TRMO, TRMT1, TRMT10C,
TRMT2A, TRMT44, TRMT5, TRMT6, TRMT61B, TRMU, TRNAU1AP, TRNP1, TRPM2, TRPV2, TRUB1, TRUB2, TSACC, TSC1, TSC2, TSC22D1, TSC22D2, TSC22D4, TSEN15, TSEN34, TSFM, TSG101, TSLIG1, TSLIG3B, TSNAX,
TSNAX-DISC1, TSNAXIP1, TSPAN1, TSPAN10, TSPAN17, TSPYL2, TSR1, TSSC4, TSSK6, TSTD2, TSTD3P, TTBK1, TTC1, TTC13, TTC14, TTC17, TTC21B, TTC23, TTC31, TTC32, TTC33, TTC34, TTC38, TTC39A, TTC4,
TTC5, TTC7A, TTC9C, TTF1, TTF2, TTI1, TTI2, TTLL1, TTLL11, TTLL12, TTYH2, TTYH3, TUBA1A, TUBA1B, TUBA1C, TUBA4A, TUBB4B, TUBB8, TUBD1, TUBE1, TUBGCP3, TUBGCP5, TUBGCP6, TUFT1, TUT1,
TUT4, TUT7, TVP23B, TVP23C, TWNK, TXN, TXN2, TXNDC12, TXNDC17, TXNDC5, TXNDC9, TXNL1, TXNL4B, TXNRD1, TYK2, TYMP, TYMS, TYRO3, TYW1, TYW2, TYW3, U2AF2, U2SURP, UBA2, UBA3,
UBA5, UBA6, UBAC2, UBAP1, UBAP2, UBAP2L, UBASH3B, UBB, UBC, UBE2B, UBE2D2, UBE2D3, UBE2D4, UBE2H, UBE2L6, UBE2M, UBE2N, UBE2O, UBE2Q1, UBE2R2, UBE2S, UBE2T, UBE2W, UBE2Z, UBE3B,
UBE4A, UBIAD1, UBL3, UBL7, UBN2, UBOX5, UBQLN4, UBR1, UBR4, UBR5, UBTD1, UBXN1, UBXN4, UBXN6, UBXN7, UBXN8, UCHL5, UCKL1, UEVLD, UFC1, UFM1, UFSP1, UFSP2, UGCG, UGDH,
UGGT1, UGGT2, UGP2, UHRF2, UIMC1, ULBP1, ULBP2, ULBP3, ULK4, UMPS, UNC13B, UNC13D, UNC45A, UNC5B, UNC93B1, UNK, UPF3B, UPK3BL1, UPP1, UQCC1, UQCC3, UQCC4, UQCC5, UQCC6, UQCR10,
UQCRB, UQCRC1, UQCRC2, UQCRH, UQCRQ, URGCP, UROD, UROS, USE1, USF1, USP12, USP15, USP16, USP22, USP28, USP3, USP30, USP34, USP36, USP37, USP38, USP39, USP40, USP42, USP43,
USP47, USP48, USP5, USP53, USP54, USP8, USPL1, UTP11, UTP15, UTP3, UTP6, UTRN, UXT, VAC14, VAMP1, VAMP8, VARS1, VARS2, VASP, VCL, VCP, VCPIP1, VCPKMT, VDAC2, VEGFA,
VEZF1, VIM, VIPAS39, VIRMA, VKORC1, VMA12, VMP1, VPS13B, VPS16, VPS25, VPS29, VPS33A, VPS33B, VPS37A, VPS37B, VPS41, VPS45, VPS50, VPS51, VPS52, VPS53, VPS72, VPS9D1, VRK1, VRTN,
VSTM2L, VTA1, VTI1A, VWA5A, VWA5B2, VWA7, VWA8, WARS2, WASF1, WASF2, WASHC2C, WASHC5, WASL, WBP1L, WBP4, WDCP, WDFY2, WDFY3, WDPCP, WDR1, WDR11, WDR20, WDR24, WDR25, WDR27,
WDR31, WDR33, WDR36, WDR37, WDR38, WDR4, WDR41, WDR43, WDR44, WDR46, WDR47, WDR48, WDR55, WDR59, WDR62, WDR7, WDR70, WDR74, WDR75, WDR81, WDR82, WDR87, WDR89, WEE1, WFDC10A,
WHR1, WHRN, WIPI2, WNK1, WNT10A, WNT2B, WRAP53, WSB1, WSB2, WSCD1, WTAP, WWOX, WWP2, WWTR1, XAB2, XKR9, XPC, XPNPEP1, XPNPEP3, XPO1, XPO5, XRCC2, XRCC4, XRCC5, XRN2,
XRRA1, XTBD1, XYLT2, YAE1, YAF2, YAP1, YARS1, YBX1, YIPF2, YIPF3, YIPF5, YIPF6, YJU2, YKT6, YOD1, YPEL5, YTHDC1, YTHDC2, YTHDF2, YTHDF3, YWHAE, YWHAQ, YWHAZ, ZAR1L, ZBBX,
ZBED11, ZBED3, ZBED5, ZBED8L, ZBTB1, ZBTB11, ZBTB20, ZBTB25, ZBTB26, ZBTB3, ZBTB35, ZBTB37, ZBTB38, ZBTB4, ZBTB40, ZBTB41, ZBTB45, ZBTB49, ZBTB6, ZC2HC1A, ZC3H10, ZC3H12A, ZC3H12C, ZC3H3, ZC3H4,
ZC3H6, ZC3H7A, ZC3HC1, ZCCHC17, ZCCHC2, ZCCHC4, ZCCHC7, ZCCHC8, ZCCHC9, ZCRB1, ZCWPW1, ZDHHC12, ZDHHC14, ZDHHC16, ZDHHC17, ZDHHC18, ZDHHC3, ZDHHC4, ZDHHC5, ZDHHC6, ZDHHC7, ZEB1, ZER1, ZFAND1, ZFAND2B,
ZFAND3, ZFAND6, ZFC3H1, ZFHX2, ZFP14, ZFP36, ZFP36L1, ZFP36L2, ZFP62, ZFPL1, ZFPM1, ZFTRAF1, ZFYVE1, ZFYVE19, ZFYVE28, ZKSCAN1, ZKSCAN2, ZKSCAN3, ZKSCAN4, ZKSCAN5, ZKSCAN8, ZMAT2, ZMAT5, ZMPSTE24, ZMYM4,
ZMYM5, ZMYM6, ZMYND8, ZNF106, ZNF107, ZNF112, ZNF117, ZNF121, ZNF133, ZNF138, ZNF14, ZNF142, ZNF143, ZNF146, ZNF148, ZNF160, ZNF165, ZNF169, ZNF17, ZNF18, ZNF180, ZNF181, ZNF184, ZNF189, ZNF19,
ZNF195, ZNF197, ZNF2, ZNF20, ZNF200, ZNF205, ZNF207, ZNF212, ZNF213, ZNF219, ZNF221, ZNF224, ZNF225, ZNF227, ZNF23, ZNF230, ZNF232, ZNF248, ZNF25, ZNF250, ZNF26, ZNF264, ZNF268, ZNF280D, ZNF282,
ZNF283, ZNF286A, ZNF292, ZNF296, ZNF3, ZNF30, ZNF302, ZNF317, ZNF324, ZNF326, ZNF337, ZNF33B, ZNF34, ZNF343, ZNF346, ZNF35, ZNF350, ZNF354A, ZNF354B, ZNF37A, ZNF383, ZNF385A, ZNF391, ZNF394, ZNF397,
ZNF398, ZNF408, ZNF410, ZNF425, ZNF428, ZNF431, ZNF436, ZNF444, ZNF446, ZNF460, ZNF48, ZNF484, ZNF485, ZNF487, ZNF488, ZNF490, ZNF497, ZNF500, ZNF513, ZNF514, ZNF518A, ZNF524, ZNF543, ZNF546, ZNF547,
ZNF552, ZNF554, ZNF561, ZNF565, ZNF566, ZNF572, ZNF573, ZNF574, ZNF576, ZNF579, ZNF580, ZNF581, ZNF584, ZNF585B, ZNF587, ZNF589, ZNF594, ZNF596, ZNF598, ZNF609, ZNF611, ZNF613, ZNF614, ZNF616, ZNF620,
ZNF621, ZNF622, ZNF623, ZNF624, ZNF627, ZNF629, ZNF638, ZNF646, ZNF649, ZNF655, ZNF668, ZNF670, ZNF670-ZNF695, ZNF672, ZNF684, ZNF687, ZNF696, ZNF700, ZNF707, ZNF721, ZNF749, ZNF76, ZNF761, ZNF764, ZNF765,
ZNF770, ZNF775, ZNF776, ZNF778, ZNF780A, ZNF782, ZNF784, ZNF787, ZNF791, ZNF805, ZNF821, ZNF827, ZNF830, ZNF839, ZNF843, ZNF860, ZNF862, ZNF92, ZNFX1, ZNHIT2, ZNHIT3, ZNHIT6, ZNRD2, ZRANB2, ZSCAN16,
ZSCAN20, ZSCAN21, ZSCAN22, ZSCAN25, ZSCAN26, ZSCAN30, ZSCAN9, ZSWIM1, ZSWIM6, ZUP1, ZW10, ZWILCH, ZZEF1

Transcription factor: RNGTT (RNA guanylyltransferase and 5'-phosphatase)
